Structure: vibrissa mesenchyme
Species: Mus musculus
Database: Alliance of Genome Resources curated wild-type expression
Identifier: EMAPA:17531
Parent terms: is a integumental system mesenchyme; part of vibrissa
Aspect: anatomical structure

Genes expressed here (15):
- Sdc2 (syndecan 2): (TS20, immunohistochemistry) PMID:8187643
- Id2 (inhibitor of DNA binding 2): (TS20, RNA in situ) PMID:8922523
- Tshz2 (teashirt zinc finger family member 2): (TS20, RNA in situ) PMID:10704881
- Neurl1a (neuralized E3 ubiquitin protein ligase 1A): (TS20, RNA in situ) PMID:11997106
- S1pr2 (sphingosine-1-phosphate receptor 2): (TS20, RNA in situ) PMID:18924241
- Trps1 (transcriptional repressor GATA binding 1): (TS20, RNA in situ) PMID:14516672
- Ptch1 (patched 1): (TS20, RNA in situ) PMID:11572986; (TS20, RNA in situ) PMID:9152005
- S1pr3 (sphingosine-1-phosphate receptor 3): (TS20, RNA in situ) PMID:18924241
- Id1 (inhibitor of DNA binding 1, HLH protein): (TS20, RNA in situ) PMID:8922523
- Gli1 (GLI-Kruppel family member GLI1): (TS20, RNA in situ) PMID:9152005
- Inhba (inhibin beta-A): (TS20, RNA in situ) PMID:7821227
- Lef1 (lymphoid enhancer binding factor 1): (TS20, RNA in situ) PMID:25545010
- Foxd2 (forkhead box D2): (TS20, RNA in situ) PMID:9510020
- Id3 (inhibitor of DNA binding 3): (TS20, RNA in situ) PMID:8922523
- Dkk1 (dickkopf WNT signaling pathway inhibitor 1): (TS20, RNA in situ) PMID:25545010
